Fibrillar collagen, C-terminal
Homo sapiens, Harmonizome dataset InterPro Predicted Protein Domain Annotations

Link: https://www.ebi.ac.uk/interpro/entry/IPR000885
Set type: protein domain
Association: protein-protein domain associations by sequence similarity to domain signatures
Measurement: association by computational motif search

Genes (11):
COL11A1, COL5A3, COL5A1, COL27A1, COL2A1, COL3A1, COL5A2, COL1A2, COL24A1, COL1A1, COL11A2
